Phenotype: abnormal podocyte motility
Species: Mus musculus
Database: Mouse Genome Informatics, Mammalian Phenotype annotations of single-gene genotypes
Description: any anomaly in the ability of podocyte foot processes (FPs) to retract or elongate and hence move quickly along the glomerular basement membrane (GBM); motility refers to the dynamic reorganization of the interdigitating FP structure in vivo , and to the cell migration of cultured podocytes in vitro that is seen as surrogate for the former; alterations in podocyte motility are considered to underlie foot process effacement, with changes in the leading edge of the cell and its interactions with the GBM; a rather stationary podocyte phenotype is believed to reflect a stable FP structure with intact slit diaphragms, whereas hypermotility is believed to promote the development of FP effacement and proteinuria
Identifier: MP:0011865
Synonyms: abnormal podocyte migration
Parent terms: is a abnormal cell migration; is a abnormal podocyte physiology
Child terms with annotated genes: decreased podocyte motility (1)

Genes whose perturbation gives this phenotype (1):
- Wdpcp (WD repeat containing planar cell polarity effector): Wdpcp<cys40>/Wdpcp<cys40> PMID:24302887

Further genes annotated to more specific terms (1):
- Myo9a (myosin IXa)
